PMC8519939-41525 2021 248 MOESM3 ESM.xlsx-Down Cluster 1 Vs 2-Ensembl Gene ID
Homo sapiens, Enrichr library Rummagene signatures

Study: PMC8519939
Set type: gene sets mined from supplementary tables of open-access papers
Resource: https://rummagene.com/

Labelled down (210):
RNF111, LRP6, CEMIP2, IGFBP4, CCDC167, EREG, CYRIB, NRIP1, ARFGEF1, SYNJ2, PLAU, PCM1, WDR54, ITGAV, TPM2, GCNT3, CCDC91, TMOD3, MAGEA4, ALDH1A1, DPH3P1, DSP, ENY2, MAGEA11, NCOA3,
ADAM10, CSNK2A1, TJP1, DPH3, ZNF217, H2AJ, CD2AP, CTSB, SMARCA1, ADM, MAGEA12, SVIL, PDCD5, ASAP1, FHL2, RRAS, MRFAP1L1, MMD, SUPT5H, DERA, ID1, CHMP2B, BAIAP2L1, HSPB1, GEMIN7,
PFKFB3, AKAP12, ERRFI1, DEDD2, ITGB1, ERBIN, SEC61G, NMI, PAFAH1B3, SEMA3C, RGS17, CEBPG, TMEM160, PSENEN, RPS27L, SHKBP1, ARL4C, CAPNS1, KRT7, JAK1, ADA, SMAD3, TNNT1, CFL2, AXL,
RSF1, MAGEA9, MAGEA6, GCLC, EXOSC5, LHFPL2, TRAPPC6A, RB1CC1, TPM1, GOLGB1, UBA2, MARCKS, TIPARP, MAGEA2B, LOXL2, CCDC34, MRPL13, SERPINE1, ZNF706, APOC1, TRNP1, NRP1, CSRP2, PPP1R9A, COMMD3,
APRT, ANXA4, NR3C1, EIF3K, PTK2, URI1, CCN1, TACC2, KRT81, ITGB5, CYB5B, BIRC3, PRDX5, MAGEA1, SERINC1, PTPRF, CD59, BOD1L1, PCDH9, PON3, TIMP2, PSMC4, MRFAP1, EDN1, CSNK2A3,
TMEM14A, NPC2, F2R, GTF2I, YWHAZ, INA, ELF3, ARHGAP26, RNF213, CCND1, MAGEA9B, YPEL5, MAGEA10, DRAP1, EGFR, RABAC1, VMP1, WNK1, CNFN, HMGA1, PHACTR2, TAX1BP3, ZFP36L1, MYO1E, NT5E,
IGF2BP1, CPLX2, DCBLD2, STEAP2, PRKDC, AREG, GPX4, ADGRG6, RAB11A, ECH1, KCNMA1, MAGEA8, FOSB, CCDC25, MACF1, SNRPD2, CYSTM1, UACA, MAGEA3, SMURF2, SKIL, ERGIC2, LSM14A, RPS16, PLS3,
DKK1, CD9, IGF2BP2, COTL1, CD44, GGH, TRAM1, TGFBR2, HMGA2, TDRD12, PARD3, AMIGO2, LIN28B, ELK3, ZFAND6, HPGD, PON2, ERCC1, F2RL1, PNRC1, TMEM230, HIP1, GJC1, TCEA1, SPINT2,
WDR1, TACC1, TPP1, RGS20, MAGEA2, RPS19, DHRS3, CNTN1, GDF15, TIMM50
